Organism: Candidozyma auris
Source: Gene Ontology annotations
Aspect: molecular function
Evidence codes: IEA electronic annotation

Genes annotated directly (2):
- CJI97_002053: enables, IEA
- CJI97_001416: enables, IEA

Further genes annotated to more specific terms (2):
B9J08_005069, B9J08_002508

GO term: rRNA methyltransferase activity
Catalysis of the transfer of a methyl group from S-adenosyl-L-methionine to a nucleoside residue in an rRNA molecule. The methyl group can be transfered to the nucleobase or to the ribose group of the nucleoside.
Identifier: GO:0008649
Parent terms: is a RNA methyltransferase activity; is a S-adenosylmethionine-dependent methyltransferase activity; is a catalytic activity, acting on a rRNA
Child terms with annotated genes: rRNA (adenine) methyltransferase activity (4)
